Organism: Caenorhabditis elegans
Source: Gene Ontology annotations
Aspect: molecular function
Evidence codes: IEA electronic annotation

Genes annotated directly (1):
- C01G10.7: enables, IEA

GO term: (S)-citramalyl-CoA lyase activity
Catalysis of the reaction: (3S)-citramalyl-CoA = acetyl-CoA + pyruvate.
Identifier: GO:0047777
Parent terms: is a oxo-acid-lyase activity
